Organism: Homo sapiens
Source: Harmonizome dataset PFOCR Pathway Figure Associations 2024
Set type: pathway
Association: protein-pathway associations extracted from figures in published literature
Measurement: association by literature curation

Genes (9):
APC AXIN2 CTNNB1 LRP5 LRP6 RUNX2 SMAD4 SMAD5 TCF4

Set: PMC10180405__F3
BMP-2 and Wnt/Beta-catenin signaling pathways participate in the pharmacological activity of naringin in mediating osteogenic differentiation (Pathway Figure Optical Character Recognition, )
Study: PMC10180405
Link: https://pfocr.wikipathways.org/figures/PMC10180405__F3.html
